Disease: ovarian dysgenesis 2
Species: Homo sapiens
Database: Rat Genome Database disease ontology annotations
Description: A 46 XX gonadal dysgenesis that has material basis in mutation in the BMP15 gene on chromosome Xp11.
Identifier: DOID:0080494
Synonyms: BMP15-RELATED DISORDER; hypergonadotropic ovarian dysgenesis, X-linked; hypergonadotropic ovarian failure due to ovarian dysgenesis; ODG2
Parent terms: is a X-linked monogenic disease; is a 46 XX gonadal dysgenesis
Evidence codes: EXP inferred from experiment; IAGP association of genotype and phenotype

Genes annotated directly (1):
- BMP15 (bone morphogenetic protein 15): EXP from CTD; IAGP from ClinVar; IAGP from OMIM; 5 more
